Relations of Homo sapiens REEP1 in MSigDB transcription factor motif sets, through Pathway Commons

REEP1 has its expression controlled by LEF1; MEF2A; MEIS1; REPIN1; SP1; TFAP4; ZEB1.